GO term: response to oxidative stress
Species: Caenorhabditis elegans
Database: Gene Ontology annotations
Description: Any process that results in a change in state or activity of a cell or an organism (in terms of movement, secretion, enzyme production, gene expression, etc.) as a result of oxidative stress, a state often resulting from exposure to high levels of reactive oxygen species, e.g. superoxide anions, hydrogen peroxide (H2O2), and hydroxyl radicals.
Identifier: GO:0006979
Parent terms: is a response to stress
Child terms with annotated genes: response to reactive oxygen species (35); cellular response to oxidative stress (23)
Aspect: biological process
Evidence codes: HEP high-throughput expression pattern; IBA biological aspect of ancestor; IDA direct assay; IEA electronic annotation; IEP expression pattern; IGI genetic interaction; IMP mutant phenotype; ISS sequence or structural similarity

Genes annotated directly (40):
- ets-7 (ETS domain-containing protein ets-7): involved in, IMP PMID:27514077
- tdp-1 (Tar DNA-binding protein homolog 1): involved in, IEP PMID:22792076; IGI with daf-2 PMID:22792076; IMP PMID:22792076
- pmr-1 (Calcium-transporting ATPase): involved in, IMP PMID:15670846
- pah-1 (Phenylalanine-4-hydroxylase): involved in, IGI with bli-3 PMID:18460651; IMP PMID:18460651
- jmjc-1 (Bifunctional lysine-specific demethylase and histidyl-hydroxylase NO66): involved in, IMP PMID:20057358
- tiar-1 (Cytotoxic granule-associated RNA binding protein tiar-1;RRM domain-containing protein): involved in, IMP PMID:25061667
- dhs-3 (Protein dhs-3): involved in, HEP PMID:19360127
- lrk-1 (Leucine-rich repeat serine/threonine-protein kinase 1): involved in, IGI with pink-1 PMID:19251702; IEA
- pept-1 (Peptide transporter family 1): involved in, IGI with daf-2 PMID:15155758; IMP PMID:15155758
- daf-2 (Insulin-like receptor subunit beta;Protein kinase domain-containing protein;receptor protein-tyrosine kinase): involved in, IGI with daf-16, prmt-1 PMID:21531333; IMP PMID:21531333
- nprt-1 (Nicotinate phosphoribosyltransferase): involved in, ISS
- hpk-1 (Homeodomain-interacting protein kinase 1): involved in, IMP PMID:26791749
- rad-8 (Reticulon-4-interacting protein 1, mitochondrial): involved in, IMP PMID:9989496
- che-11 (WD_REPEATS_REGION domain-containing protein): involved in, IMP PMID:14982934
- skn-1 (BZIP domain-containing protein;Protein skinhead-1): involved in, IEP (occurs in intestine) PMID:12869585
- cep-1 (Transcription factor cep-1): involved in, IMP PMID:18836529
- osg-1 (Rho guanine nucleotide exchange factor osg-1): involved in, IMP PMID:25527286
- dcap-1 (mRNA-decapping enzyme 1): involved in, IGI with glp-1 PMID:25061667; IMP PMID:25061667
- elt-3 (Transcription factor elt-3): involved in, IMP PMID:28600327
- daf-16 (Forkhead box protein O): involved in, IGI with daf-2 PMID:21531333
- lmd-3 (LysM domain-containing protein;Oxidation resistance protein 1): involved in, IMP PMID:24865925; IBA
- age-1 (Phosphatidylinositol 3-kinase age-1): involved in, IMP PMID:18828672
- rnt-1 (Runt-related transcription factor rnt-1): involved in, IMP (occurs in intestine) PMID:22308034
- fshr-1 (G-protein coupled receptors family 1 profile domain-containing protein): involved in, IMP (occurs in intestinal cell) PMID:26360906
- pmk-1 (Mitogen-activated protein kinase pmk-1): involved in, IMP (has input rnt-1; occurs in intestine) PMID:22308034
- phb-1 (Mitochondrial prohibitin complex protein 1): involved in, IMP PMID:12794069; IEA
- prmt-1 (Protein arginine N-methyltransferase 1): involved in, IGI with daf-2 PMID:21531333
- bli-3 (Dual oxidase 1): involved in, IGI with pah-1 PMID:18460651; IEA
- par-4 (Serine/threonine-protein kinase par-4): involved in, IMP PMID:18408008
- sem-4 (Spalt-like protein sem-4): involved in, IMP PMID:32718932
- sek-1 (Dual specificity mitogen-activated protein kinase kinase sek-1): involved in, IMP (has input rnt-1; occurs in intestine) PMID:22308034
- hlh-13 (Helix-loop-helix protein 13): involved in, IMP PMID:25340742
- phb-2 (Mitochondrial prohibitin complex protein 2): involved in, IMP PMID:12794069; IEA
- hcf-1 (Host cell factor homolog hcf-1): involved in, IMP PMID:18828672; IMP PMID:22568582
- smf-3 (NRAMP-like transporter smf-3): involved in, IMP PMID:15670846
- nsy-1 (Mitogen-activated protein kinase kinase kinase nsy-1;mitogen-activated protein kinase kinase kinase): involved in, IMP (has input rnt-1; occurs in intestine) PMID:22308034
- brap-2 (BRCA1-associated protein homolog 2): involved in, IMP PMID:28600327
- gsto-1 (Glutathione transferase omega-1): involved in, IDA PMID:17901115; IMP PMID:17901115
- dcap-2 (m7GpppN-mRNA hydrolase dcap-2): involved in, IMP PMID:25061667
- mev-1 (Succinate dehydrogenase cytochrome b560 subunit, mitochondrial): involved in, IMP PMID:9989496

Genes annotated directly: involved in, IEA (23):
- skpo-1 (Peroxidase skpo-1)
- gpx-5 (Glutathione peroxidase)
- R08F11.7 (Peroxidase)
- skpo-3 (peroxidase)
- F44E2.6 (Peptide-methionine (R)-S-oxide reductase;putative methionine-R-sulfoxide reductase B)
- skpo-2 (peroxidase)
- K10B4.1 (Peroxidase)
- duox-2 (NAD(P)H oxidase (H2O2-forming))
- pxn-2 (Peroxidasin homolog pxn-2)
- gpx-1 (Glutathione peroxidase 1)
- mlt-7 (Peroxidase mlt-7 light chain)
- T06D8.10 (Peroxidase)
- hpx-2 (Heme peroxidase 2 light chain)
- ctl-1 (Catalase-2)
- gpx-6 (Glutathione peroxidase)
- ctl-3 (Catalase)
- pxn-1 (Peroxidasin homolog pxn-1)
- C46A5.4 (Peroxidase)
- ctl-2 (Peroxisomal catalase 1)
- gpx-2 (Glutathione peroxidase;Glutathione peroxidase 2)
- gpx-7 (Glutathione peroxidase)
- gpx-4 (Glutathione peroxidase)
- gpx-3 (Glutathione peroxidase 3)

Genes annotated directly: involved in, IBA (5):
eak-7, prdx-2, prdx-3, djr-1.2, djr-1.1

Further genes annotated to more specific terms (29):
pde-5, daf-11, pink-1, pdk-1, pde-3, atf-7, gst-10, egl-4, pde-2, F10D7.3, sod-5, sod-1, F02E9.5, immt-2, gcs-1, pde-1, sod-3, lonp-1, sod-4, gst-44, nth-1, bar-1, gst-32, immt-1, msra-1,
eat-3, sod-2, gsr-1, frh-1
